Disease: Mercury Poisoning, Nervous System
Species: Homo sapiens
Database: Rat Genome Database disease ontology annotations
Description: Neurologic disorders associated with exposure to inorganic and organic forms of MERCURY. Acute intoxication may be associated with gastrointestinal disturbances, mental status changes, and PARAPARESIS. Chronic exposure to inorganic mercury usually occurs in industrial workers, and manifests as mental confusion, prominent behavioral changes (including psychosis), DYSKINESIAS, and NEURITIS. Alkyl mercury poisoning may occur through ingestion of contaminated seafood or grain, and its characteristic features include POLYNEUROPATHY; ATAXIA; vision loss; NYSTAGMUS, PATHOLOGIC; and DEAFNESS. (From Joynt, Clinical Neurology, 1997, Ch20, pp10-15)
Identifier: DOID:9004871
Synonyms: Inorganic Mercury Poisoning; Mad Hatter's Disease; Mad Hatter Disease; Mad Hatter Diseases; Mad Hatters Disease; Mercurial Neuroanesthenia
Parent terms: is a Heavy Metal Poisoning, Nervous System; is a Mercury Poisoning
Evidence codes: EXP inferred from experiment; ISO sequence orthology

Genes annotated directly (3):
- CTSB (cathepsin B): ISO PMID:18638529
- JUN (Jun proto-oncogene, AP-1 transcription factor subunit): EXP from CTD PMID:15515958
- S100B (S100 calcium binding protein B): EXP from CTD PMID:30076900
